# positive regulation of T-helper 17 cell differentiation

Organism: Rattus norvegicus
Source: Gene Ontology annotations
Aspect: biological process
Evidence codes: IEA electronic annotation; ISO sequence orthology

Any process that activates or increases the frequency, rate or extent of T-helper 17 cell differentiation.

Genes annotated directly (5):
- Malt1 (MALT1 paracaspase): involved in, IEA; ISO
- Mir326 (microRNA 326): acts upstream of or within, ISO
- Nfkbid (NFKB inhibitor delta): involved in, ISO
- Nfkbiz (NFKB inhibitor zeta): involved in, IEA; ISO
- Nlrp3 (NLR family, pyrin domain containing 3): involved in, IEA; ISO

Further genes annotated to more specific terms (5):
Opa1, Brd4, Il23a, Brd2, Ep300

Identifier: GO:2000321
Parent terms: is a positive regulation of immune effector process; is a positive regulation of T-helper cell differentiation; is a positive regulation of T-helper 17 type immune response; is a regulation of T-helper 17 cell differentiation
Regulates: positively regulates T-helper 17 cell differentiation
Child terms with annotated genes: positive regulation of T-helper 17 cell lineage commitment (5)
